Gene list: Notch signaling in Vulval Development WP2220
Species: Caenorhabditis elegans
Database: WormEnrichr library WikiPathways 2018
Set type: genes taking part in a curated pathway

Genes (11):
lst-4, lst-2, lip-1, dsl-1, ark-1, lst-1, apx-1, lin-12, lag-1, lag-2, ccar-1
